microRNA set: GO0043088 regulation of cdc42 gtpase activity
Species: Homo sapiens
Database: miEAA, miRWalk GO mature

microRNAs (5):
hsa-miR-98-5p, hsa-miR-615-3p, hsa-miR-18a-5p, hsa-miR-335-5p, hsa-miR-124-3p
